decreased memory-marker CD4-positive NK T cell number
Mus musculus, Mouse Genome Informatics, Mammalian Phenotype annotations of single-gene genotypes

reduction in the number of memory-marker CD4-positive NK T cells with a CD44+ CD62L- phenotype

Identifier: MP:0013522
Synonyms: reduced memory-marker CD4-positive NK T cell number
Parent terms: is a decreased CD4-positive NK T cell number; is a abnormal memory-marker CD4-positive NK T cell number

Genes whose perturbation gives this phenotype (11):
- Arhgef1 (Rho guanine nucleotide exchange factor 1): Arhgef1<tm1a(EUCOMM)Wtsi>/Arhgef1<tm1a(EUCOMM)Wtsi>
- Cd38 (CD38 antigen): Cd38<em1(IMPC)Ccpcz>/Cd38<em1(IMPC)Ccpcz>
- Ubd (ubiquitin D): Ubd<tm1b(EUCOMM)Wtsi>/Ubd<tm1b(EUCOMM)Wtsi>
- Clpp (caseinolytic mitochondrial matrix peptidase proteolytic subunit): Clpp<tm1a(EUCOMM)Wtsi>/Clpp<tm1a(EUCOMM)Wtsi>
- Cog6 (component of oligomeric golgi complex 6): Cog6<tm1a(EUCOMM)Wtsi>/Cog6<tm1a(EUCOMM)Wtsi>
- Sik3 (SIK family kinase 3): Sik3<tm1a(EUCOMM)Hmgu>/Sik3<tm1a(EUCOMM)Hmgu>
- Gmds (GDP-mannose 4, 6-dehydratase): Gmds<tm1a(KOMP)Wtsi>/Gmds<tm1a(KOMP)Wtsi>
- Gpr83 (G protein-coupled receptor 83): Gpr83<em1(IMPC)Ccpcz>/Gpr83<em1(IMPC)Ccpcz>
- Ppp3cb (protein phosphatase 3, catalytic subunit, beta isoform): Ppp3cb<em1(IMPC)Ccpcz>/Ppp3cb<em1(IMPC)Ccpcz>
- Tmem150b (transmembrane protein 150B): Tmem150b<em1(IMPC)Ccpcz>/Tmem150b<em1(IMPC)Ccpcz>
- Prss54 (serine protease 54): Prss54<em1(IMPC)Ccpcz>/Prss54<em1(IMPC)Ccpcz>
